SYM1 (Saccharomyces cerevisiae): relations recorded in curated interaction databases

SYM1 interacts with CCR4 (BioGRID) [PMID 29158339].